Set: BREASTCA 70GENE GOOD
Species: Homo sapiens
Database: SignatureDB (Staudt laboratory)

Genes (13):
- ALDH4A1
- AP2B1
- BBC3
- DHX58
- EBF4
- ECI2
- FGF18
- GSTM3
- MS4A7
- SCUBE2
- STK32B
- TGFB3
- CCN4
